negative regulation of exit from mitosis
Gallus gallus, Gene Ontology annotations

Any process involved in the inhibition of progression from anaphase/telophase (high mitotic CDK activity) to G1 (low mitotic CDK activity).

Identifier: GO:0001100
Synonyms: down regulation of exit from mitosis; down-regulation of exit from mitosis; downregulation of exit from mitosis
Parent terms: is a regulation of exit from mitosis; is a negative regulation of mitotic cell cycle phase transition
Regulates: negatively regulates exit from mitosis
Aspect: biological process
Evidence codes: IEA electronic annotation

Genes annotated directly (1):
- RGCC (regulator of cell cycle): involved in, IEA
